Compound: ALPHA,BETA-DEHYDROCURVULARIN
Species: Homo sapiens
Database: DGIdb

Targets (12):
- ATAD5 (ATPase family AAA domain containing 5): DTC
- ATXN2 (ataxin 2): DTC
- GLP1R (glucagon like peptide 1 receptor): DTC
- GMNN (geminin DNA replication inhibitor): DTC
- IDH1 (isocitrate dehydrogenase (NADP(+)) 1): DTC
- MITF (melanocyte inducing transcription factor): DTC
- NFE2L2 (NFE2 like bZIP transcription factor 2): DTC
- NPSR1 (neuropeptide S receptor 1): DTC
- POLH (DNA polymerase eta): DTC
- POLI (DNA polymerase iota): DTC
- POLK (DNA polymerase kappa): DTC
- SMAD3 (SMAD family member 3): DTC
